Organism: Arabidopsis thaliana
Source: AGRIS AtRegNet (part 1 of 4)

DAP-seq targets, PMID 27203113 (10930):
2-Cys Prx B, 3BETAHSD/D2, 3xHMG-box1, 3xHMG-box2, 4CL1, 4CL2, 4CL3, 4CL5, 4CL8, 5PTASE11, 5PTase12, 5PTASE13, 5PTase14, A/N-InvC, A/N-InvD, A/N-InvF, AACT1, AAE1, AAE12, AAE14, AAE15, AAE3, AAE5, AAE7, AAO2,
AAO3, AAP1, AAP2, AAP3, AAP4, AAP5, AAP8, AAPT1, AAR3, AAT, AAT1, ABA1, ABA2, ABAP1, ABC1, ABCA5, ABCA6, ABCA7, ABCA8, ABCA9, ABCB1, ABCB11, ABCB12, ABCB13, ABCB14,
ABCB15, ABCB16, ABCB17, ABCB18, ABCB22, ABCB29, ABCB7, ABCB9, ABCC13, ABCC14, ABCC2, ABCC4, ABCC5, ABCC7, ABCD2, ABCE2, ABCF1, ABCF3, ABCF5, ABCG1, ABCG11, ABCG12, ABCG15, ABCG16, ABCG18,
ABCG19, ABCG21, ABCG23, ABCG25, ABCG27, ABCG29, ABCG31, ABCG32, ABCG33, ABCG34, ABCG35, ABCG39, ABCG40, ABCG41, ABCG5, ABCG7, ABCG8, ABCI11, ABCI12, ABCI15, ABCI16, ABCI18, ABCI19, ABCI20, ABCI21,
ABF1, ABI1, ABI2, ABI3, ABI4, ABIL1, ABIL3, ABO5, ABR1, ABS2, ACA1, ACA10, ACA2, ACA4, ACA7, ACA8, ACBP2, ACBP3, ACBP4, ACBP5, ACD1, ACD2, ACD32.1, ACHT2, ACHT3,
ACHT4, ACI1, ACL, ACLA-1, ACO2, ACOS5, ACR10, ACR3, ACR7, ACR9, ACS10, ACS12, ACS5, ACS8, ACT1, ACT11, ACT7, ACX2, ACYB-2, ADA2A, ADAP, ADC1, ADC2, ADF10, ADF5,
ADF6, ADF9, ADK1, ADL6, ADPG1, ADR1-L1, ADS1, ADS2, ADT1, ADT2, ADT4, ADT5, ADT6, AFH1, AFH14, AFO, AFP1, AFP2, AFP3, AG, AGC1.7, AGC2-1, AGD1, AGD6, AGD8,
AGF1, AGF2, AGG3, AGL103, AGL15, AGL19, AGL20, AGL21, AGL23, AGL24, AGL28, AGL31, AGL38, AGL39, AGL42, AGL52, AGL55, AGL67, AGL71, AGL77, AGL8, AGL94, AGL95, AGL96, AGL98,
AGL99, AGO10, AGO2, AGO3, AGO5, AGP1, AGP10, AGP11, AGP12, AGP14, AGP16, AGP17, AGP18, AGP19, AGP20, AGP23, AGP25, AGP26, AGP30, AGP31, AGP4, AGP41, AGP5, AGP6, AGP7,
AGP9, AGT2, AGY1, AHG1, AHG2, AHL1, AHL18, AHL19, AHL20, AHL22, AHP5, AIF1, AIG2L, AIL5, AIL6, AILP1, AIM1, AIR12, AIR9, AIRP1, AIRP2, AK-HSDH I, AK-LYS1, AKINBETA1, AKN2,
AKR4C10, AKR4C11, AKRP, ALA2, ALATS, ALB1, ALB4, ALC, ALDH2B7, ALDH2C4, ALDH3H1, ALDH5F1, ALE1, ALE2, ALG12, ALG3, ALKBH2, ALL1, ALMT9, ALN, ALPHA DOX2, alpha-ADR, ALS3, AME3, AMK2,
AMP1, AMR1, AMSH1, AMT1;1, AMT1;2, AMT1;3, AMT1;4, AMT2, AMY1, AMY3, AN, ANAC087, ANK1, ANL2, ANNAT1, ANNAT3, ANT, ANT1, ANTR2, AO1, AOP2, AOP3, AOS, AOX1A, AOX2,
AP2, AP4.3A, APC1, APC6, APC7, APE1, APE2, APEM9, APG1, APG2, APG8A, APK1A, APK2B, APK3, APK4, APL, APM1, APO1, APO3, APRL4, APRR2, APRR4, APS1, APS2, APS3,
APS4, APT3, APTX, APX2, APY1, APY2, ARA-2, ARA12, ARA4, ARABIDILLO-1, ARAC1, ARAC5, ARAD1, ARAD2, ARASP, ARC5, ARC6, ARCK1, AREB3, ARF1, ARF10, ARF16, ARF17, ARF19, ARF2,
ARF21, ARF6, ARGAH1, ARGAH2, ARGOS, ARI4, ARI5, ARI7, ARI8, ARIA, ARL1, ARLA1C, ARO1, ARO2, ARO3, ARP, ARP6, ARPC1A, ARPC1B, ARPN, ARR11, ARR3, ARR4, ArRABA1h, ARSK1,
ARV1, AS2, ASA2, ASAT1, ASE2, ASE3, ASG1, ASG3, ASG5, ASG7, ASHH3, ASHR2, ASIL1, ASIL2, ASL5, ASL9, ASML2, ASP2, ASPG1, ASPGB1, AST56, AST91, ASY2, AT-HF, AT-HSFB2B,
AT-IE, At17.1, AT1G01115, AT1G01130, AT1G01180, AT1G01225, AT1G01240, AT1G01250, AT1G01300, AT1G01305, AT1G01320, AT1G01350, AT1G01390, AT1G01448, AT1G01453, AT1G01471, AT1G01540, AT1G01570, AT1G01630, AT1G01810, AT1G01840, AT1G01910, AT1G01930, AT1G01980, AT1G02020,
AT1G02040, AT1G02060, AT1G02070, AT1G02110, AT1G02160, AT1G02180, AT1G02260, AT1G02270, AT1G02305, AT1G02330, AT1G02360, AT1G02370, AT1G02380, AT1G02391, AT1G02405, AT1G02410, AT1G02460, AT1G02470, AT1G02540, AT1G02550, AT1G02570, AT1G02650, AT1G02660, AT1G02670, AT1G02700,
AT1G02710, AT1G02810, AT1G02816, AT1G02870, AT1G02890, AT1G02960, AT1G02965, AT1G03020, AT1G03022, AT1G03040, AT1G03103, AT1G03106, AT1G03140, AT1G03220, AT1G03260, AT1G03270, AT1G03350, AT1G03370, AT1G03390, AT1G03440, AT1G03520, AT1G03560, AT1G03580, AT1G03620, AT1G03660,
AT1G03687, AT1G03720, AT1G03730, AT1G03740, AT1G03830, AT1G03910, AT1G03920, AT1G03935, AT1G03990, AT1G04000, AT1G04140, AT1G04150, AT1G04171, AT1G04200, AT1G04330, AT1G04360, AT1G04425, AT1G04430, AT1G04445, AT1G04470, AT1G04480, AT1G04560, AT1G04660, AT1G04680, AT1G04684,
AT1G04770, AT1G04778, AT1G04800, AT1G04910, AT1G04930, AT1G04970, AT1G04985, AT1G05020, AT1G05030, AT1G05061, AT1G05070, AT1G05135, AT1G05136, AT1G05140, AT1G05170, AT1G05270, AT1G05291, AT1G05310, AT1G05340, AT1G05370, AT1G05380, AT1G05520, AT1G05562, AT1G05577, AT1G05660,
AT1G05675, AT1G05700, AT1G05710, AT1G05740, AT1G05780, AT1G05785, AT1G05790, AT1G05860, AT1G05870, AT1G05920, AT1G06000, AT1G06002, AT1G06020, AT1G06137, AT1G06148, AT1G06149, AT1G06170, AT1G06200, AT1G06250, AT1G06265, AT1G06330, AT1G06340, AT1G06370, AT1G06470, AT1G06475,
AT1G06640, AT1G06650, AT1G06720, AT1G06760, AT1G06840, AT1G06880, AT1G06980, AT1G06990, AT1G07020, AT1G07030, AT1G07040, AT1G07128, AT1G07135, AT1G07160, AT1G07190, AT1G07200, AT1G07220, AT1G07270, AT1G07280, AT1G07310, AT1G07440, AT1G07473, AT1G07580, AT1G07615, AT1G07650,
AT1G07728, AT1G07740, AT1G07795, AT1G07830, AT1G07840, AT1G07850, AT1G07860, AT1G07870, AT1G07901, AT1G07970, AT1G08050, AT1G08160, AT1G08165, AT1G08170, AT1G08180, AT1G08210, AT1G08270, AT1G08280, AT1G08315, AT1G08340, AT1G08390, AT1G08410, AT1G08530, AT1G08610, AT1G08760,
AT1G08800, AT1G08845, AT1G08870, AT1G08890, AT1G08910, AT1G08985, AT1G09130, AT1G09157, AT1G09176, AT1G09190, AT1G09250, AT1G09280, AT1G09290, AT1G09390, AT1G09460, AT1G09470, AT1G09483, AT1G09490, AT1G09520, AT1G09575, AT1G09580, AT1G09665, AT1G09730, AT1G09740, AT1G09750,
AT1G09794, AT1G09800, AT1G09812, AT1G09870, AT1G09920, AT1G09995, AT1G10020, AT1G10090, AT1G10140, AT1G10350, AT1G10410, AT1G10580, AT1G10585, AT1G10640, AT1G10650, AT1G10652, AT1G10657, AT1G10690, AT1G10720, AT1G10747, AT1G10750, AT1G10770, AT1G10820, AT1G10850, AT1G10865,
AT1G10880, AT1G10990, AT1G11070, AT1G11090, AT1G11100, AT1G11125, AT1G11145, AT1G11210, AT1G11220, AT1G11230, AT1G11240, AT1G11265, AT1G11330, AT1G11360, AT1G11370, AT1G11380, AT1G11390, AT1G11540, AT1G11550, AT1G11560, AT1G11590, AT1G11608, AT1G11655, AT1G11700, AT1G11730,
AT1G11740, AT1G11770, AT1G11820, AT1G11850, AT1G11915, AT1G11920, AT1G11930, AT1G11940, AT1G12000, AT1G12030, AT1G12050, AT1G12064, AT1G12130, AT1G12160, AT1G12180, AT1G12230, AT1G12250, AT1G12310, AT1G12320, AT1G12330, AT1G12380, AT1G12411, AT1G12423, AT1G12440, AT1G12470,
AT1G12500, AT1G12570, AT1G12630, AT1G12667, AT1G12810, AT1G12890, AT1G12930, AT1G13130, AT1G13310, AT1G13350, AT1G13370, AT1G13390, AT1G13470, AT1G13490, AT1G13605, AT1G13608, AT1G13610, AT1G13635, AT1G13640, AT1G13780, AT1G13820, AT1G13920, AT1G13930, AT1G13970, AT1G14020,
AT1G14090, AT1G14170, AT1G14180, AT1G14200, AT1G14330, AT1G14390, AT1G14430, AT1G14450, AT1G14455, AT1G14490, AT1G14518, AT1G14560, AT1G14580, AT1G14590, AT1G14650, AT1G14670, AT1G14680, AT1G14686, AT1G14688, AT1G14710, AT1G14780, AT1G14890, AT1G14910, AT1G14930, AT1G14940,
AT1G14970, AT1G14990, AT1G15002, AT1G15030, AT1G15060, AT1G15130, AT1G15140, AT1G15165, AT1G15200, AT1G15230, AT1G15240, AT1G15330, AT1G15370, AT1G15430, AT1G15490, AT1G15530, AT1G15560, AT1G15590, AT1G15610, AT1G15670, AT1G15710, AT1G15730, AT1G15772, AT1G15800, AT1G15825,
AT1G15830, AT1G15840, AT1G15850, AT1G15900, AT1G15940, AT1G15970, AT1G16022, AT1G16080, AT1G16230, AT1G16310, AT1G16350, AT1G16430, AT1G16445, AT1G16489, AT1G16500, AT1G16510, AT1G16520, AT1G16630, AT1G16650, AT1G16670, AT1G16680, AT1G16705, AT1G16770, AT1G16790, AT1G16810,
AT1G16840, AT1G16850, AT1G16858, AT1G16860, AT1G16870, AT1G16905, AT1G16916, AT1G16930, AT1G16950, AT1G17147, AT1G17160, AT1G17230, AT1G17270, AT1G17277, AT1G17345, AT1G17360, AT1G17390, AT1G17400, AT1G17430, AT1G17520, AT1G17615, AT1G17620, AT1G17630, AT1G17680, AT1G17744,
AT1G17910, AT1G17970, AT1G18060, AT1G18070, AT1G18120, AT1G18170, AT1G18191, AT1G18210, AT1G18265, AT1G18280, AT1G18290, AT1G18360, AT1G18382, AT1G18440, AT1G18460, AT1G18486, AT1G18490, AT1G18560, AT1G18680, AT1G18745, AT1G18810, AT1G18910, AT1G18960, AT1G18990, AT1G19000,
AT1G19025, AT1G19030, AT1G19060, AT1G19110, AT1G19140, AT1G19170, AT1G19190, AT1G19200, AT1G19230, AT1G19290, AT1G19310, AT1G19320, AT1G19330, AT1G19380, AT1G19397, AT1G19400, AT1G19410, AT1G19460, AT1G19470, AT1G19480, AT1G19490, AT1G19500, AT1G19530, AT1G19620, AT1G19650,
AT1G19690, AT1G19710, AT1G19740, AT1G19835, AT1G19880, AT1G19900, AT1G19960, AT1G19970, AT1G20030, AT1G20070, AT1G20110, AT1G20120, AT1G20130, AT1G20132, AT1G20270, AT1G20280, AT1G20290, AT1G20300, AT1G20310, AT1G20360, AT1G20460, AT1G20480, AT1G20490, AT1G20500, AT1G20530,
AT1G20580, AT1G20680, AT1G20691, AT1G20720, AT1G20730, AT1G20740, AT1G20750, AT1G20770, AT1G20795, AT1G20823, AT1G20870, AT1G20925, AT1G20967, AT1G20970, AT1G20990, AT1G21000, AT1G21010, AT1G21050, AT1G21060, AT1G21140, AT1G21150, AT1G21300, AT1G21326, AT1G21330, AT1G21350,
AT1G21440, AT1G21470, AT1G21475, AT1G21480, AT1G21490, AT1G21500, AT1G21520, AT1G21525, AT1G21528, AT1G21530, AT1G21540, AT1G21560, AT1G21580, AT1G21590, AT1G21610, AT1G21660, AT1G21670, AT1G21680, AT1G21738, AT1G21740, AT1G21770, AT1G21790, AT1G22030, AT1G22065, AT1G22100,
AT1G22110, AT1G22160, AT1G22190, AT1G22230, AT1G22290, AT1G22350, AT1G22403, AT1G22410, AT1G22420, AT1G22460, AT1G22480, AT1G22540, AT1G22550, AT1G22600, AT1G22610, AT1G22700, AT1G22720, AT1G22750, AT1G22767, AT1G22800, AT1G22830, AT1G22850, AT1G22882, AT1G22890, AT1G22910,
AT1G22960, AT1G22980, AT1G23030, AT1G23040, AT1G23052, AT1G23074, AT1G23100, AT1G23170, AT1G23180, AT1G23201, AT1G23205, AT1G23220, AT1G23240, AT1G23250, AT1G23270, AT1G23300, AT1G23390, AT1G23500, AT1G23510, AT1G23530, AT1G23560, AT1G23610, AT1G23660, AT1G23710, AT1G23880,
AT1G23940, AT1G23970, AT1G24050, AT1G24068, AT1G24140, AT1G24160, AT1G24210, AT1G24290, AT1G24310, AT1G24330, AT1G24350, AT1G24405, AT1G24485, AT1G24530, AT1G24577, AT1G24600, AT1G24610, AT1G24620, AT1G25300, AT1G25320, AT1G25370, AT1G25400, AT1G25472, AT1G25510, AT1G25530,
AT1G25550, AT1G25570, AT1G25682, AT1G26090, AT1G26100, AT1G26160, AT1G26200, AT1G26240, AT1G26250, AT1G26270, AT1G26290, AT1G26370, AT1G26450, AT1G26590, AT1G26650, AT1G26660, AT1G26665, AT1G26680, AT1G26730, AT1G26762, AT1G26771, AT1G26850, AT1G26860, AT1G26880, AT1G26916,
AT1G26921, AT1G26930, AT1G26940, AT1G27000, AT1G27020, AT1G27030, AT1G27040, AT1G27050, AT1G27070, AT1G27090, AT1G27100, AT1G27120, AT1G27150, AT1G27170, AT1G27200, AT1G27210, AT1G27270, AT1G27285, AT1G27420, AT1G27470, AT1G27590, AT1G27700, AT1G27710, AT1G27752, AT1G27880,
AT1G27890, AT1G27921, AT1G27930, AT1G27990, AT1G28080, AT1G28100, AT1G28135, AT1G28140, AT1G28250, AT1G28280, AT1G28281, AT1G28390, AT1G28395, AT1G28400, AT1G28447, AT1G28500, AT1G28530, AT1G28540, AT1G28570, AT1G28580, AT1G28600, AT1G28610, AT1G28620, AT1G28630, AT1G28650,
AT1G28680, AT1G28685, AT1G28690, AT1G28695, AT1G29040, AT1G29041, AT1G29060, AT1G29100, AT1G29140, AT1G29160, AT1G29195, AT1G29240, AT1G29270, AT1G29290, AT1G29380, AT1G29465, AT1G29470, AT1G29530, AT1G29640, AT1G29660, AT1G29670, AT1G29720, AT1G29730, AT1G29760, AT1G29790,
AT1G29980, AT1G30080, AT1G30090, AT1G30130, AT1G30140, AT1G30150, AT1G30170, AT1G30180, AT1G30260, AT1G30280, AT1G30340, AT1G30350, AT1G30455, AT1G30475, AT1G30540, AT1G30590, AT1G30600, AT1G30700, AT1G30710, AT1G30720, AT1G30730, AT1G30740, AT1G30757, AT1G30760, AT1G30780,
AT1G30795, AT1G30800, AT1G30820, AT1G30860, AT1G30870, AT1G30935, AT1G30960, AT1G31080, AT1G31090, AT1G31110, AT1G31130, AT1G31150, AT1G31175, AT1G31220, AT1G31240, AT1G31310, AT1G31319, AT1G31335, AT1G31410, AT1G31450, AT1G31490, AT1G31550, AT1G31690, AT1G31710, AT1G31720,
AT1G31760, AT1G31790, AT1G31850, AT1G31900, AT1G31910, AT1G31990, AT1G32020, AT1G32172, AT1G32190, AT1G32250, AT1G32260, AT1G32290, AT1G32420, AT1G32460, AT1G32470, AT1G32530, AT1G32570, AT1G32630, AT1G32650, AT1G32740, AT1G32760, AT1G32763, AT1G32860, AT1G32890, AT1G32910,
AT1G32928, AT1G32970, AT1G32975, AT1G33030, AT1G33102, AT1G33110, AT1G33170, AT1G33200, AT1G33230, AT1G33250, AT1G33260, AT1G33265, AT1G33270, AT1G33290, AT1G33320, AT1G33330, AT1G33420, AT1G33450, AT1G33510, AT1G33530, AT1G33600, AT1G33610, AT1G33670, AT1G33680, AT1G33743,
AT1G33760, AT1G33785, AT1G33811, AT1G33860, AT1G33870, AT1G33900, AT1G33925, AT1G33970, AT1G34040, AT1G34044, AT1G34050, AT1G34100, AT1G34110, AT1G34150, AT1G34160, AT1G34200, AT1G34220, AT1G34315, AT1G34330, AT1G34340, AT1G34350, AT1G34480, AT1G34510, AT1G34545, AT1G34575,
AT1G34580, AT1G34630, AT1G34640, AT1G34660, AT1G35110, AT1G35200, AT1G35210, AT1G35220, AT1G35290, AT1G35350, AT1G35420, AT1G35430, AT1G35465, AT1G35510, AT1G35516, AT1G35560, AT1G35570, AT1G35630, AT1G35700, AT1G35710, AT1G35780, AT1G35790, AT1G35830, AT1G36050, AT1G36060,
AT1G36105, AT1G36150, AT1G36210, AT1G36395, AT1G36406, AT1G36630, AT1G36940, AT1G37036, AT1G38149, AT1G40101, AT1G42480, AT1G42500, AT1G42980, AT1G43140, AT1G43245, AT1G43580, AT1G43624, AT1G43666, AT1G43810, AT1G43886, AT1G44000, AT1G44125, AT1G44191, AT1G44224, AT1G44414,
AT1G44542, AT1G44740, AT1G44760, AT1G44770, AT1G44810, AT1G44890, AT1G44920, AT1G44940, AT1G45010, AT1G45110, AT1G45140, AT1G45163, AT1G45170, AT1G45230, AT1G45236, AT1G45248, AT1G45688, AT1G45760, AT1G46552, AT1G46840, AT1G47271, AT1G47320, AT1G47340, AT1G47350, AT1G47389,
AT1G47435, AT1G47440, AT1G47450, AT1G47520, AT1G47530, AT1G47565, AT1G47610, AT1G47655, AT1G47670, AT1G47765, AT1G47770, AT1G47830, AT1G47860, AT1G47900, AT1G47920, AT1G48090, AT1G48100, AT1G48120, AT1G48160, AT1G48200, AT1G48280, AT1G48340, AT1G48490, AT1G48550, AT1G48570,
AT1G48580, AT1G48590, AT1G48610, AT1G48650, AT1G48660, AT1G48745, AT1G48750, AT1G48840, AT1G48860, AT1G48870, AT1G48890, AT1G48960, AT1G48970, AT1G49015, AT1G49032, AT1G49050, AT1G49140, AT1G49150, AT1G49170, AT1G49200, AT1G49230, AT1G49250, AT1G49280, AT1G49330, AT1G49350,
AT1G49390, AT1G49450, AT1G49470, AT1G49475, AT1G49490, AT1G49500, AT1G49560, AT1G49580, AT1G49640, AT1G49650, AT1G49740, AT1G49750, AT1G49790, AT1G49850, AT1G49870, AT1G49900, AT1G49920, AT1G49980, AT1G50020, AT1G50040, AT1G50050, AT1G50140, AT1G50190, AT1G50270, AT1G50290,
AT1G50390, AT1G50450, AT1G50603, AT1G50630, AT1G50650, AT1G50660, AT1G50690, AT1G50780, AT1G50880, AT1G50920, AT1G50954, AT1G51030, AT1G51090, AT1G51130, AT1G51160, AT1G51172, AT1G51270, AT1G51300, AT1G51310, AT1G51370, AT1G51380, AT1G51410, AT1G51440, AT1G51540, AT1G51560,
AT1G51580, AT1G51610, AT1G51802, AT1G51805, AT1G51840, AT1G51870, AT1G51910, AT1G51970, AT1G52000, AT1G52050, AT1G52085, AT1G52087, AT1G52100, AT1G52140, AT1G52210, AT1G52211, AT1G52270, AT1G52330, AT1G52342, AT1G52347, AT1G52415, AT1G52460, AT1G52490, AT1G52510, AT1G52560,
AT1G52600, AT1G52630, AT1G52660, AT1G52800, AT1G52855, AT1G52870, AT1G52905, AT1G52910, AT1G53039, AT1G53060, AT1G53070, AT1G53080, AT1G53100, AT1G53110, AT1G53163, AT1G53180, AT1G53200, AT1G53210, AT1G53233, AT1G53260, AT1G53290, AT1G53340, AT1G53400, AT1G53420, AT1G53440,
AT1G53540, AT1G53600, AT1G53610, AT1G53620, AT1G53625, AT1G53633, AT1G53635, AT1G53640, AT1G53760, AT1G53770, AT1G53780, AT1G53785, AT1G53950, AT1G54070, AT1G54095, AT1G54200, AT1G54215, AT1G54290, AT1G54355, AT1G54420, AT1G54450, AT1G54460, AT1G54500, AT1G54520, AT1G54660,
AT1G54680, AT1G54740, AT1G54860, AT1G54890, AT1G54920, AT1G54923, AT1G55000, AT1G55030, AT1G55040, AT1G55152, AT1G55160, AT1G55210, AT1G55221, AT1G55240, AT1G55260, AT1G55360, AT1G55365, AT1G55380, AT1G55390, AT1G55410, AT1G55430, AT1G55440, AT1G55450, AT1G55604, AT1G55680,
AT1G55690, AT1G55760, AT1G55770, AT1G55790, AT1G55805, AT1G55820, AT1G55840, AT1G55890, AT1G55915, AT1G55928, AT1G55964, AT1G56020, AT1G56080, AT1G56100, AT1G56120, AT1G56130, AT1G56145, AT1G56190, AT1G56210, AT1G56270, AT1G56300, AT1G56385, AT1G56400, AT1G56490, AT1G56500,
AT1G56540, AT1G56555, AT1G56612, AT1G56670, AT1G56710, AT1G56730, AT1G57550, AT1G57610, AT1G57630, AT1G57650, AT1G57740, AT1G58007, AT1G58037, AT1G58040, AT1G58120, AT1G58122, AT1G58170, AT1G58235, AT1G58248, AT1G58265, AT1G58400, AT1G58460, AT1G58590, AT1G58643, AT1G59535,
AT1G59660, AT1G59725, AT1G59740, AT1G59850, AT1G59860, AT1G59910, AT1G59960, AT1G59970, AT1G60000, AT1G60020, AT1G60060, AT1G60080, AT1G60095, AT1G60150, AT1G60200, AT1G60230, AT1G60240, AT1G60380, AT1G60420, AT1G60505, AT1G60525, AT1G60545, AT1G60580, AT1G60680, AT1G60740,
AT1G60750, AT1G60783, AT1G60890, AT1G61080, AT1G61093, AT1G61100, AT1G61255, AT1G61260, AT1G61400, AT1G61415, AT1G61590, AT1G61600, AT1G61610, AT1G61620, AT1G61640, AT1G61660, AT1G61730, AT1G61740, AT1G61750, AT1G61760, AT1G61770, AT1G61780, AT1G61790, AT1G61850, AT1G61860,
AT1G61920, AT1G61930, AT1G62050, AT1G62130, AT1G62240, AT1G62301, AT1G62310, AT1G62330, AT1G62333, AT1G62410, AT1G62422, AT1G62450, AT1G62480, AT1G62500, AT1G62520, AT1G62660, AT1G62730, AT1G62770, AT1G62790, AT1G62820, AT1G62870, AT1G62880, AT1G62935, AT1G62970, AT1G62981,
AT1G63040, AT1G63080, AT1G63170, AT1G63230, AT1G63240, AT1G63300, AT1G63310, AT1G63340, AT1G63350, AT1G63420, AT1G63470, AT1G63480, AT1G63550, AT1G63570, AT1G63660, AT1G63720, AT1G63730, AT1G63830, AT1G63840, AT1G63980, AT1G64010, AT1G64035, AT1G64140, AT1G64142, AT1G64180,
AT1G64190, AT1G64250, AT1G64255, AT1G64260, AT1G64290, AT1G64295, AT1G64330, AT1G64380, AT1G64385, AT1G64405, AT1G64430, AT1G64450, AT1G64490, AT1G64500, AT1G64510, AT1G64530, AT1G64610, AT1G64620, AT1G64628, AT1G64650, AT1G64700, AT1G64710, AT1G64760, AT1G64870, AT1G64890,
AT1G65020, AT1G65030, AT1G65070, AT1G65080, AT1G65130, AT1G65180, AT1G65190, AT1G65230, AT1G65385, AT1G65710, AT1G65830, AT1G65870, AT1G65907, AT1G65950, AT1G66130, AT1G66180, AT1G66190, AT1G66210, AT1G66220, AT1G66235, AT1G66245, AT1G66360, AT1G66430, AT1G66460, AT1G66480,
AT1G66500, AT1G66540, AT1G66760, AT1G66780, AT1G66820, AT1G66870, AT1G66890, AT1G66900, AT1G66910, AT1G66990, AT1G67035, AT1G67280, AT1G67310, AT1G67340, AT1G67365, AT1G67460, AT1G67510, AT1G67570, AT1G67590, AT1G67620, AT1G67700, AT1G67750, AT1G67760, AT1G67800, AT1G67820,
AT1G67856, AT1G67860, AT1G67865, AT1G67900, AT1G67920, AT1G67930, AT1G67950, AT1G68030, AT1G68040, AT1G68110, AT1G68180, AT1G68200, AT1G68220, AT1G68250, AT1G68270, AT1G68330, AT1G68340, AT1G68360, AT1G68390, AT1G68400, AT1G68440, AT1G68470, AT1G68500, AT1G68552, AT1G68568,
AT1G68570, AT1G68585, AT1G68600, AT1G68620, AT1G68670, AT1G68680, AT1G68810, AT1G68820, AT1G68905, AT1G68940, AT1G68960, AT1G69030, AT1G69050, AT1G69080, AT1G69090, AT1G69100, AT1G69130, AT1G69140, AT1G69150, AT1G69160, AT1G69210, AT1G69252, AT1G69360, AT1G69430, AT1G69450,
AT1G69470, AT1G69480, AT1G69485, AT1G69550, AT1G69572, AT1G69580, AT1G69680, AT1G69760, AT1G69790, AT1G69860, AT1G69900, AT1G69910, AT1G69950, AT1G69980, AT1G70000, AT1G70050, AT1G70150, AT1G70220, AT1G70250, AT1G70270, AT1G70360, AT1G70380, AT1G70390, AT1G70420, AT1G70550,
AT1G70620, AT1G70630, AT1G70640, AT1G70750, AT1G70770, AT1G70880, AT1G70900, AT1G70944, AT1G70970, AT1G70985, AT1G70990, AT1G71170, AT1G71180, AT1G71350, AT1G71370, AT1G71410, AT1G71430, AT1G71480, AT1G71490, AT1G71520, AT1G71530, AT1G71690, AT1G71695, AT1G71730, AT1G71780,
AT1G71810, AT1G71828, AT1G71850, AT1G71865, AT1G71870, AT1G71900, AT1G71910, AT1G71940, AT1G71950, AT1G71970, AT1G71980, AT1G72010, AT1G72070, AT1G72090, AT1G72100, AT1G72110, AT1G72120, AT1G72125, AT1G72130, AT1G72140, AT1G72141, AT1G72160, AT1G72170, AT1G72175, AT1G72210,
AT1G72240, AT1G72416, AT1G72460, AT1G72500, AT1G72510, AT1G72530, AT1G72580, AT1G72600, AT1G72620, AT1G72700, AT1G72760, AT1G72790, AT1G72800, AT1G72810, AT1G72820, AT1G72870, AT1G72880, AT1G73050, AT1G73110, AT1G73180, AT1G73210, AT1G73240, AT1G73320, AT1G73350, AT1G73390,
AT1G73440, AT1G73480, AT1G73530, AT1G73550, AT1G73560, AT1G73610, AT1G73620, AT1G73655, AT1G73740, AT1G73750, AT1G73760, AT1G73810, AT1G73860, AT1G73875, AT1G73885, AT1G73920, AT1G73940, AT1G74010, AT1G74070, AT1G74130, AT1G74240, AT1G74330, AT1G74410, AT1G74458, AT1G74470,
AT1G74640, AT1G74680, AT1G74730, AT1G74770, AT1G74820, AT1G74840, AT1G74860, AT1G74910, AT1G74940, AT1G75000, AT1G75050, AT1G75090, AT1G75150, AT1G75160, AT1G75163, AT1G75190, AT1G75200, AT1G75295, AT1G75300, AT1G75360, AT1G75370, AT1G75388, AT1G75420, AT1G75460, AT1G75530,
AT1G75550, AT1G75580, AT1G75590, AT1G75600, AT1G75620, AT1G75670, AT1G75710, AT1G75760, AT1G75770, AT1G75800, AT1G75810, AT1G75860, AT1G75870, AT1G75880, AT1G75890, AT1G75891, AT1G75900, AT1G75960, AT1G75970, AT1G76020, AT1G76050, AT1G76065, AT1G76070, AT1G76110, AT1G76140,
AT1G76170, AT1G76185, AT1G76240, AT1G76250, AT1G76270, AT1G76360, AT1G76380, AT1G76440, AT1G76460, AT1G76510, AT1G76580, AT1G76590, AT1G76610, AT1G76620, AT1G76630, AT1G76640, AT1G76670, AT1G76720, AT1G76728, AT1G76800, AT1G76820, AT1G76840, AT1G76870, AT1G76878, AT1G76880,
AT1G76892, AT1G76910, AT1G76920, AT1G76940, AT1G76954, AT1G76965, AT1G76970, AT1G77010, AT1G77060, AT1G77122, AT1G77200, AT1G77250, AT1G77260, AT1G77280, AT1G77330, AT1G77340, AT1G77400, AT1G77405, AT1G77480, AT1G77500, AT1G77550, AT1G77600, AT1G77680, AT1G77730, AT1G77750,
AT1G77765, AT1G77780, AT1G77790, AT1G77800, AT1G77830, AT1G77855, AT1G77880, AT1G77932, AT1G77940, AT1G77992, AT1G78010, AT1G78020, AT1G78030, AT1G78040, AT1G78060, AT1G78070, AT1G78095, AT1G78110, AT1G78170, AT1G78210, AT1G78230, AT1G78260, AT1G78265, AT1G78310, AT1G78400,
AT1G78410, AT1G78450, AT1G78480, AT1G78560, AT1G78620, At1g78690p, AT1G78720, AT1G78780, AT1G78800, AT1G78810, AT1G78820, AT1G78830, AT1G78840, AT1G78850, AT1G78860, AT1G78910, AT1G78990, AT1G78995, AT1G79030, AT1G79080, AT1G79150, AT1G79170, AT1G79190, AT1G79245, AT1G79420,
AT1G79470, AT1G79520, AT1G79529, AT1G79540, AT1G79570, AT1G79600, AT1G79620, AT1G79630, AT1G79660, AT1G79740, AT1G79870, AT1G80000, AT1G80030, AT1G80060, AT1G80120, AT1G80130, AT1G80133, AT1G80140, AT1G80170, AT1G80180, AT1G80230, AT1G80290, AT1G80380, AT1G80470, AT1G80500,
AT1G80555, AT1G80580, AT1G80610, AT1G80630, AT1G80745, AT1G80750, AT1G80780, AT1G80850, AT1G80930, AT1G80960, AT2G01008, AT2G01010, AT2G01020, AT2G01023, AT2G01031, AT2G01034, AT2G01070, AT2G01080, AT2G01220, AT2G01250, AT2G01260, AT2G01330, AT2G01410, AT2G01480, AT2G01580,
AT2G01600, AT2G01610, AT2G01640, AT2G01680, AT2G01710, AT2G01720, AT2G01755, AT2G01790, AT2G01920, AT2G01970, AT2G01990, AT2G02030, AT2G02060, AT2G02061, AT2G02148, AT2G02510, AT2G02570, AT2G02620, AT2G02670, AT2G02680, AT2G02730, AT2G02750, AT2G02780, AT2G02835, AT2G02880,
AT2G03000, AT2G03010, AT2G03020, AT2G03100, AT2G03230, AT2G03240, AT2G03250, AT2G03320, AT2G03360, AT2G03370, AT2G03410, AT2G03490, AT2G03505, AT2G03565, AT2G03690, AT2G03740, AT2G03972, AT2G03990, AT2G04047, AT2G04080, AT2G04090, AT2G04100, AT2G04110, AT2G04150, AT2G04190,
AT2G04235, AT2G04280, AT2G04360, AT2G04378, AT2G04495, AT2G04510, AT2G04520, AT2G04580, AT2G04680, AT2G04760, AT2G04790, AT2G04930, AT2G04940, AT2G05060, AT2G05260, AT2G05290, AT2G05430, AT2G05435, AT2G05441, AT2G05500, AT2G05580, AT2G05590, AT2G05680, AT2G05715, AT2G05753,
AT2G05755, AT2G05765, AT2G05790, AT2G05810, AT2G05812, AT2G05830, AT2G05920, AT2G05980, AT2G05995, AT2G06000, AT2G06025, AT2G06040, AT2G06045, AT2G06140, AT2G06822, AT2G06885, AT2G07070, AT2G07360, AT2G07420, AT2G07687, AT2G07711, AT2G07716, AT2G07811, AT2G08986, AT2G09800,
AT2G10256, AT2G10260, AT2G10340, AT2G10405, AT2G10602, AT2G10710, AT2G10940, AT2G10950, AT2G11005, AT2G11890, AT2G11910, AT2G12060, AT2G12462, AT2G12630, AT2G12646, AT2G12960, AT2G13080, AT2G13110, AT2G13180, AT2G13274, AT2G13300, AT2G13363, AT2G13422, AT2G13440, AT2G13623,
AT2G13660, AT2G13690, AT2G13960, AT2G13975, AT2G14045, AT2G14070, AT2G14080, AT2G14200, AT2G14220, AT2G14245, AT2G14255, AT2G14430, AT2G14460, AT2G14550, AT2G14605, AT2G14690, AT2G14830, AT2G14840, AT2G14846, AT2G14860, AT2G14878, AT2G14990, AT2G15017, AT2G15060, AT2G15270,
AT2G15300, AT2G15318, AT2G15320, AT2G15325, AT2G15330, AT2G15345, AT2G15440, AT2G15560, AT2G15580, AT2G15630, AT2G15695, AT2G15765, AT2G15860, AT2G15880, AT2G15980, AT2G16140, AT2G16190, AT2G16200, AT2G16210, AT2G16230, AT2G16310, AT2G16360, AT2G16367, AT2G16592, AT2G16595,
AT2G16660, AT2G16710, AT2G16750, AT2G16760, AT2G16790, AT2G16880, AT2G16890, AT2G16895, AT2G16980, AT2G16990, AT2G17033, AT2G17050, AT2G17064, AT2G17110, AT2G17140, AT2G17280, AT2G17300, AT2G17350, AT2G17490, AT2G17500, AT2G17530, AT2G17650, AT2G17670, AT2G17680, AT2G17695,
AT2G17850, AT2G17860, AT2G17880, AT2G17930, AT2G17940, AT2G18010, AT2G18070, AT2G18090, AT2G18115, AT2G18150, AT2G18162, AT2G18190, AT2G18193, AT2G18245, AT2G18360, AT2G18370, AT2G18480, AT2G18520, AT2G18560, AT2G18570, AT2G18620, AT2G18630, AT2G18670, AT2G18690, AT2G18820,
AT2G18890, AT2G18900, AT2G18910, AT2G18930, AT2G18938, AT2G18969, AT2G19120, AT2G19130, AT2G19150, AT2G19180, AT2G19200, AT2G19290, AT2G19310, AT2G19385, AT2G19410, AT2G19460, AT2G19572, AT2G19630, AT2G19650, AT2G19660, AT2G19780, AT2G19790, AT2G19806, AT2G19825, AT2G19850,
AT2G19980, AT2G20030, AT2G20050, AT2G20060, AT2G20100, AT2G20110, AT2G20250, AT2G20270, AT2G20320, AT2G20330, AT2G20350, AT2G20495, AT2G20560, AT2G20590, AT2G20670, AT2G20724, AT2G20740, AT2G20760, AT2G20780, AT2G20784, AT2G20790, AT2G20835, AT2G20920, AT2G20930, AT2G20950,
AT2G21045, AT2G21080, AT2G21130, AT2G21180, AT2G21190, AT2G21195, AT2G21230, AT2G21235, AT2G21237, AT2G21290, AT2G21300, AT2G21385, AT2G21440, AT2G21480, AT2G21560, AT2G21680, AT2G21780, AT2G21830, AT2G21840, AT2G21920, AT2G21990, AT2G22120, AT2G22122, AT2G22270, AT2G22335,
AT2G22340, AT2G22420, AT2G22425, AT2G22426, AT2G22520, AT2G22530, AT2G22590, AT2G22600, AT2G22660, AT2G22690, AT2G22790, AT2G22795, AT2G22802, AT2G22820, AT2G22890, AT2G22900, AT2G22905, AT2G23060, AT2G23067, AT2G23070, AT2G23100, AT2G23110, AT2G23118, AT2G23120, AT2G23210,
AT2G23300, AT2G23390, AT2G23400, AT2G23450, AT2G23540, AT2G23672, AT2G23690, AT2G23755, AT2G23780, AT2G23790, AT2G23840, AT2G23850, AT2G23880, AT2G23900, AT2G24030, AT2G24060, AT2G24130, AT2G24170, AT2G24230, AT2G24255, AT2G24300, AT2G24310, AT2G24330, AT2G24420, AT2G24530

Transcription factor: AT4G16750
